# GTP cyclohydrolase I activity (GO:0003934)

Organism: Homo sapiens
Source: miEAA, GO Annotations indirect mature

microRNAs (15):
- hsa-miR-1-3p
- hsa-miR-124-3p
- hsa-miR-1304-5p
- hsa-miR-1827
- hsa-miR-18a-5p
- hsa-miR-192-5p
- hsa-miR-215-5p
- hsa-miR-26b-5p
- hsa-miR-335-5p
- hsa-miR-4802-3p
- hsa-miR-490-5p
- hsa-miR-494-3p
- hsa-miR-6765-5p
- hsa-miR-8055
- hsa-miR-942-3p
